Organism: Homo sapiens
Source: DisGeNET, all sources
Class: Disease or Syndrome

Score 0.3 or more (3):
- SLC20A2 (solute carrier family 20 member 2)
- PDGFB (platelet derived growth factor subunit B)
- PDGFRB (platelet derived growth factor receptor beta)

Score below 0.1, mostly text-mined (3):
MIA2, EIF4G1, SLC20A2

Disease: Idiopathic basal ganglia calcification 1
UMLS: C4551624
